Organism: Homo sapiens
Source: Gene Ontology annotations
Aspect: biological process
Evidence codes: IMP mutant phenotype

Genes annotated directly (2):
- TAP1 (transporter 1, ATP binding cassette subfamily B member): involved in, IMP PMID:7538543
- TAP2 (transporter 2, ATP binding cassette subfamily B member): involved in, IMP PMID:7538543

Further genes annotated to more specific terms (3):
ATP2A3, ATP2A2, TMEM94

GO term: cytosol to endoplasmic reticulum transport
The directed movement of substances from the cytosol to the endoplasmic reticulum of a cell.
Identifier: GO:0046967
Synonyms: cytosol to ER transport
Parent terms: is a intracellular transport; is a transmembrane transport
Child terms with annotated genes: magnesium ion transport from cytosol to endoplasmic reticulum (1); calcium ion transport from cytosol to endoplasmic reticulum (2)
